Organism: Homo sapiens
Source: Enrichr library UK Biobank GWAS v1
Set type: genes mapped to variants associated with a trait
Resource: https://www.ukbiobank.ac.uk/tag/gwas/

Genes (242):
ABCA13, ABCA6, ADAMTS17, ADAMTS18, ADAMTS6, ADAMTS8, ADARB1, ADORA2B, AKAP13, AKR1E2, AMOTL1, ANAPC1, ANKRD18B, ANKRD6, ANPEP, AOC1, AP5M1, ARID5B, ARRB1, ATP1B1, ATP6AP1L, ATP9B, B3GAT1, BEND6, BRD3,
BTBD3, C11orf87, CA8, CADM2, CALML3, CAMTA2, CCDC54, CCDC6, CCNY, CDH4, CDK1, CELF2, CENPBD1P, CEP128, CHCHD5, CHST1, CHSY3, CITED2, COG6, COL4A3, COL5A1, COL6A1, COL6A6, CREB1, DACH1,
DCC, DELEC1, DIAPH2, DKK2, DNAJC13, DPF3, DPYD, ENPP3, EPHA5, EXPH5, FAM107B, FAM169BP, FER, FGF1, FHIT, FIGN, FNDC3B, FOXD3, FOXK1, FOXP1, FRMD1, FSCB, FST, FYN, GALNT17,
GALNTL6, GBE1, GLIS3, GPAT4, GPR158, GPR45, GRIP1, GRM7, HHEX, HK1, HMGA2, HPSE2, HRH4, HS3ST1, IBTK, INCA1, ING3, INTU, KALRN, KAT6B, KCMF1, KCNB2, KCNK10, KCNMA1, KERA,
KIF1C, KMT2E, KRABD3, KRABD4, LARGE1, LCN12, LGALSL, LINC02692, LINC02901, LITAF, LUZP2, LZTS1, MACROD2, MALRD1, MAMDC2, MAT2B, MCPH1, MEIS1, METTL15, MGARP, MGAT4C, MIPOL1, MIR646HG, MMP8, MN1,
MOCS2, MPDZ, MPL, MRPS31, MTRNR2L12, MTRNR2L9, MTX2, MUC15, MYOF, MZT1, NAALADL2, NALF2, NEBL, NME5, NOVA1, NPAS2, NPHP4, NRSN1, NTMT2, OR10J5, OTOP2, PABPC5, PCDH18, PDE4B, PDS5A,
PDZD2, PEX7, PHF3, PID1, PLXDC2, POC1B, POU3F2, PRDM2, PRIM2, PRPSAP1, PTPRG, PTPRS, QRFPR, RBL2, REC114, RGS2, RIPK2, RNF144B, RSPO2, SALL4, SAMD12, SAMD13, SCMH1, SDC1, SDHAF3,
SDK2, SELL, SEPTIN9, SFMBT2, SFRP1, SGCA, SGK3, SLAIN2, SLC24A2, SLC30A1, SLC31A1, SLC35D1, SLC6A18, SMAD3, SNX13, SNX7, SOX5, SPIB, STPG2, SULF1, SULT1E1, SYNJ2BP, SYT13, TALDO1, TBX19,
TBX2, TCF4, TCF7L2, TDRD12, TENM3, TENM4, TJP1, TLR4, TMCO5A, TMEM131L, TMEM132C, TMEM63C, TNRC6B, TOX, TOX3, TP53INP1, TRABD2B, TRAF2, TRIM36, TRIM71, TRPS1, TTLL5, TXNL1, ULK4, USP29,
UTP25, VCX3B, VTI1A, VWC2, WBP4, WNT10A, XCL2, YIPF5, ZC3H3, ZDHHC14, ZFC3H1, ZFPM2, ZNF469, ZNF480, ZNF710, ZNF804A, ZNF804B

Gene set: Left corneal resistance factor 5265 raw
